Basal ganglia calcification
Homo sapiens, Enrichr library Jensen DISEASES

Set type: genes associated with a disease
Resource: http://diseases.jensenlab.org/

Genes (17):
- CASR (calcium sensing receptor)
- CCDC68 (coiled-coil domain containing 68)
- CST7 (cystatin F)
- CTAGE1 (cutaneous T cell lymphoma-associated antigen 1)
- MIA2 (MIA SH3 domain ER export factor 2)
- MT-TW (mitochondrially encoded tRNA tryptophan)
- PDGFB (platelet derived growth factor subunit B)
- PDGFRB (platelet derived growth factor receptor beta)
- PRRT2 (proline rich transmembrane protein 2)
- PTH2R (parathyroid hormone 2 receptor)
- RAB39B (RAB39B, member RAS oncogene family)
- SLC20A1 (solute carrier family 20 member 1)
- SLC20A2 (solute carrier family 20 member 2)
- SNTG1 (syntrophin gamma 1)
- THAP1 (THAP domain containing 1)
- XPR1 (xenotropic and polytropic retrovirus receptor 1)
- YARS1 (tyrosyl-tRNA synthetase 1)
